# EGF-domain serine glucosyltransferase activity

Organism: Drosophila melanogaster
Source: Gene Ontology annotations
Aspect: molecular function
Evidence codes: IDA direct assay; IEA electronic annotation; ISS sequence or structural similarity

Catalysis of the reaction: UDP-alpha-D-glucose + [protein with EGF-like domain]-L-serine = UDP + [protein with EGF-like domain]-3-O-(beta-D-glucosyl)-L-serine.

Genes annotated directly (2):
- rumi (rumi): enables, IDA PMID:21949356; IDA PMID:22117070; IEA
- CG31139 (uncharacterized protein): enables, ISS

Identifier: GO:0140561
Parent terms: is a UDP-glucosyltransferase activity
